THRB (thyroid hormone receptor beta)
Homo sapiens, ChEA3 tissue library, liver

Content: genes co-expressed with the factor in samples of this tissue

Co-expressed genes (299):
CLCN5, MIA2, CNKSR2, PPARA, GDAP2, LGSN, SLC16A10, ATE1, MARVELD2, MAN1A2, PALS2, N4BP2, DPP6, ATP7B, DCUN1D3, TCAIM, FRS2, DMD, IL5RA, ENPP1, TMEM64, ANO6, UBTFL11, SENP2, FBXL17,
NR3C2, LGR4, PLCE1, PPM1A, DNAJC16, RP11-113I24.1, MFAP3L, RP11-407N17.3, LRRK2, MYO3B, FGD4, RP11-154D6.2, MTTP, SLC30A7, RAB12, SLC35D1, SLC60A2P1, SLITRK2, PTPRJ, VWA8, AGL, SETBP1, ITCH, RP4-569D19.5, SIX3,
IL1RAP, PIK3R1, NHSL1, RP11-354K4.1, TMEM170B, CNST, GRHL1, RAD54L2, ZNF652, CDKL1, TRPM6, GCNT2, MALRD1, RPGRIP1, RMND5A, MYOG, CDC14B, TEX2, TMEM132D, BROX, DERA, GDPGP1, FOXP2, DPP4, SELENOP,
MAF, BCDIN3D, TRIML2, EYA1, GABBR2, CCR4, ZNF688, ZNF284, CD3G, KCND3, MTHFD2P1, LMO3, GPR85, RP5-928E24.4, EPM2A, USF3, GJD2, PCDHB1, IQGAP2, TTC39B, LOC100421166, MFSD8, DIPK2A, ACOX1, SERAC1,
EXPH5, USP27X, RAD52, SHOX, RP11-350G24.2, PPM1N, TRPC5, LYSMD3, ACADSB, UBE2W, ZFX, CTD-2062F14.2, ENTPD5, RP11-43P5.1, ELAVL3, TRO, KIAA1217, ZDHHC15, FBXL4, ARHGAP5, SH3BGRL2, A1CF, HMGN1P14, UBTFL9, SLAIN2,
CPEB1, ALDH6A1, TTC39C, SYT14, RP11-820K3.2, FAM76A, ZNF333, RP11-93O17.2, RP5-994D16.11, CYP7B1, FMR1, ABCD3, PRKAB2, LIPG, DAAM1, CADM1, SAR1B, KLHL1, ZNF542P, PROS1, TNFSF13B, PGRMC1, RP11-455G16.1, TAB3, CPS1,
CDH7, BLTP3A, ADRB1, GASK1A, RPS2P45, CELF5, CACNA1A, MAGED4, LGALSL, PARD6B, HTR1E, NR5A2, WWP1, BKGD, RP11-112L18.1, LARP4, NCOA2, TNIP3, PDE3B, LRRC19, ARHGEF9, SNHG33, RBM47, GCM1, COBLL1,
RPS3AP46, EFR3B, ZNF66, FYB2, RAB2B, MEGF9, SERINC5, ABCA1, NMD3, FAM110B, TRIM72, NEK4, EGF, LNX2, CA2, APOB, HTATSF1P1, RPL7AP64, LNP1, KLLN, LMBRD2, SORBS1, LYPD4, PSD3, TDP2,
ANKS4B, KCNJ3, RP11-358L22.2, PPM1L, CTAGE3P, PCGF5, SPMIP8, PRRG4, WNT3, CRB1, PDLIM5, KIAA1210, RP11-537I16.2, LLNLF-187D8.1, BLTP3B, AFDN, TIAL1, SOWAHB, ZNF268, FAXDC2, FAM110D, PLA2G12A, BAG4, ZBTB10, GUCY1A1,
PCNX2, C5, SOX5, IBTK, CROT, C2orf72, ARHGEF26, RP11-327P2.7, RNF152, LHFPL3, DNAJB5P1, ECM2, SLCO2B1, MERTK, MYORG, UBE4A, CRBN, SNTB1, PHLDB2, MAN2A1, MPDZ, PCYOX1, ACVR2B, MAST4, ATXN1,
ZBTB20, PCMTD1, CHST5, SLC10A5, UGT3A1, SLC40A1, GPLD1, IYD, RP3-425C14.7, SLC25A30, NIPAL1, CRPPA, DELEC1, ATP11C, HACD2, SC5D, GBP1P1, ABCA6, PTP4A1, DBT, CBLIF, KLB, RARB, SECISBP2L, PYGL,
NCMAP, SLC35G1, YPEL2, SCRG1, PTPRZ1, PDGFA, EMX2, ALG14, SATB1, ABAT, RAB33B, NXPE1, TP53INP1, CTNNA3, SI, CCDC126, GLDC, F11R, HNRNPA1P54, MPZL3, TESK2, CYCSP35, AC091493.1, MAB21L1
